# regulation of Notch signaling pathway (GO:0008593)

Organism: Caenorhabditis elegans
Source: WormEnrichr library GO Biological Process GeneRIF
Set type: genes linked to the term through PubMed papers that mention both

Genes (38):
- bre-5 (Beta-1,3-galactosyltransferase bre-5;Hexosyltransferase)
- cdk-2 (Cyclin-dependent kinase 2;cyclin-dependent kinase)
- cdt-2 (WD_REPEATS_REGION domain-containing protein)
- cwn-1 (Protein Wnt-1)
- cye-1 (G1/S-specific cyclin-E)
- daf-16 (Forkhead box protein O)
- daf-18 (Phosphatidylinositol 3,4,5-trisphosphate 3-phosphatase and dual-specificity protein phosphatase daf-18)
- daf-2 (Insulin-like receptor subunit beta;Protein kinase domain-containing protein;receptor protein-tyrosine kinase)
- dpl-1 (Transcription factor dpl-1)
- gld-1 (Female germline-specific tumor suppressor gld-1)
- glp-1 (glp-1/Notch intracellular domain)
- gsk-3 (Glycogen synthase kinase-3)
- hlh-6 (Helix-loop-helix protein 6)
- kri-1 (FERM domain-containing protein)
- lag-1 (Suppressor of hairless protein homolog)
- let-23 (Receptor tyrosine-protein kinase let-23;receptor protein-tyrosine kinase)
- let-526 (ARID domain-containing protein)
- let-60 (Ras protein let-60)
- let-765 (Protein strawberry notch homolog)
- lin-11 (Protein lin-11)
- lin-12 (lin-12/Notch intracellular domain)
- lin-2 (Protein lin-2)
- lin-3 (EGF-like domain-containing protein;Protein lin-3)
- lin-39 (Homeobox protein lin-39)
- lst-1 (Lateral signaling target 1 protein)
- mab-5 (Homeobox protein mab-5)
- mbk-1 (Dual specificity tyrosine-phosphorylation-regulated kinase mbk-1)
- mir-61 (ncRNA)
- mom-2 (Protein mom-2)
- osm-11 (Notch ligand osm-11)
- puf-8 (PUM-HD domain-containing protein)
- ref-1 (Regulator of fusion ref-1)
- sygl-1 (Ecdysone-induced protein 74EF)
- tbx-37 (T-box protein 37)
- tbx-38 (T-box protein 38)
- tra-1 (Sex-determining transformer protein 1)
- ubr-5 (E3 ubiquitin-protein ligase UBR5)
- vav-1 (Protein vav;Protein vav-1)
